FOXD4L4 (forkhead box D4 like 4)
Homo sapiens, ChEA3 tissue library, lung

Content: genes co-expressed with the factor in samples of this tissue

Co-expressed genes (300):
FOXD4L3, GHC-602D8.2, POU4F3, RPL12P30, H3P38, FNDC3CP, RP4-612B18.3, TXNP3, EEF1DP8, CASP3P1, DNAJA1P5, RP11-44N21.2, RP11-61D1.3, AVP, RP1-6P5.2, PRSS58, RP11-810K23.10, SCGB1D1, MMP26, CTD-2564P9.3, RP3-492P14.2, OR4A46P, RP4-614C10.3, RP11-983G14.2, FAM90A6P,
CCDC166, RP11-603B13.1, AC007115.3, OR4C9P, VN1R70P, CTC-235G5.2, RP11-775A1.2, AC079776.6, CH507-236L23.4, OR52E6, EXTL2P1, RP11-335L23.2, AC063976.1, RP4-555N2.4, BSNDP4, USP17L18, IGHEP1, AC012075.1, OR9G1, AC006022.4, OR5L2, RP11-278L15.3, ACTRT1, CRYAA, RAB42P1,
MTND2P11, RP11-127H13.1, HMGB3P10, AC073135.2, SETP15, RP11-983G14.5, RP11-60C6.3, FAF2P1, RP11-589F4.2, AC062016.3, AC017104.4, CSHL1, RP11-659P15.2, RP13-977E11.1, SAPCD2P4, OR4C14P, C7orf33, ST13P14, RP11-259P15.1, CCNB2P1, RP11-296C13.1, AP001425.14, RP11-382F24.1, OR4A43P, TACC1P1,
OR11H6, KRTAP4-6, OR4A18P, KRTAP12-2, OR11H4, SPPL2C, ZNF285CP, AC097533.1, MREGP1, OR9L1P, ANKRD26P2, RPS15AP36, RP11-68L18.2, SPMIP7, TUBA3GP, OR6B2, MRGPRX4, LL0XNC01-221F2.2, CLDN17, SSU72L2, RP4-597N16.1, MTND4P34, OR9A1P, RAC1P8, RP11-314A15.2,
OR2M5, RP11-158N24.1, DCAF4L1, ZKSCAN8P2, OR2M4, OR2H5P, RP11-59E19.3, RP1-101K10.4, RP11-613G13.1, MTCYBP29, OR10A2, RP11-449H3.1, TRIM43CP, RSL24D1P11, UBTFL5, VN1R96P, ZNF285BP, RP1-272E8.2, SLITRK2, OR1G1, RP3-347M6.2, DUX4L20, DUX4L22, DUX4L23, DUX4L24,
AC018634.9, RP5-996D20.3, PGAM4P1, RP11-521C20.1, RP11-1029M24.4, MTND5P23, ICE2P2, FGF3, PTCD2P2, RP11-216F5.1, SEPHS1P6, PHB1P6, Z84721.4, PPP1R26P4, UGT2B26P, RPSAP32, RP3-468B3.4, CTC-344H19.6, MYCLP2, LRIT3, RP11-368M16.10, MGAT2P2, CER1, AC111200.7, CTC-209L16.1,
FAM47C, RPL38P4, RP11-1006G14.3, RP13-359K18.1, RP11-282M16.1, POM121L8P, CICP18, RP11-107P7.2, RP11-638L3.2, KRT18P66, RP11-366N18.2, AP001331.1, OR11K2P, OR4V1P, OR8A3P, AC111155.1, IFNWP18, ANHX, TUBBP11, RP11-651J20.1, TGM7, CENPUP1, NENFP3, PHB1P17, RP11-463J7.1,
RP11-641C17.4, RESP18, RP11-123G9.1, AC004837.3, FAM166AP1, AKR7A2P1, PGAM3P, GPRASP3P1, OR7E121P, RP11-769N21.2, RP11-646J21.7, OR4A50P, RP11-321E2.8, PRM1, OR5M8, AF003529.2, ASNSP6, RP11-614F17.1, RP1-37N7.6, RP11-323K10.1, RP11-278L15.4, AC092646.1, TRPC7, PHB1P5, HNRNPCP9,
MTCYBP15, UGT2B25P, OR52M2P, RP11-392L5.2, CNN2P8, RAET1M, CTD-2336H13.1, RP11-265G8.3, CYP11B2, RP11-56P9.11, PVALEF, CTD-2350C19.5, NMNAT1P2, RP11-399D15.1, IGHV3-57, EIF4EBP2P3, AC092170.1, OR51B2, AC010153.3, RP11-386I14.2, SIGLEC28P, SRRM5, OR5AQ1P, OR1X5P, GCSHP1,
RP11-172C16.5, CEACAM18, TNP2, RP11-119H12.3, FAM47B, RP1-300I2.2, CDK2AP2P3, NKX6-3, AP002530.2, FOXD4L6, RPS20P35, OSBPL9P4, IFNNP, OR4G1P, RP11-500M10.1, MTND5P18, OR52H1, RPS20P4, CTD-2343P13.1, SNX18P14, AC090286.2, RP11-307E17.9, OR10AG1, TRIM60P19, MTND1P31,
OR5B17, RP11-529P9.1, OR51A6P, ZNF648, CTAGE14P, RP11-438N5.4, YRDCP3, PMPCAP1, AK4P5, FTH1P27, SUMO2P7, NEK4P3, AC003682.17, RP11-1360M22.2, LARP7P4, RP11-485C11.1, SLC38A8, RP11-197B12.1, SPANXN2, PIRT, RALYL, APOOP4, RIT2, REXO1L5P, AC002310.13,
CLDN25, SETP2, SPMIP10, RP11-813N20.2, SPEM2, KCNK4, OR5M9, CTC-232P5.4, BTN1A1, BRD7P5, AC016907.2, OR2Y1, RP11-216M21.4, FAM90A27P, AHCYP2, AC018641.7, RP11-66N11.6, FOXD4L1, LARP1BP3, RP11-64K12.1, RP11-536C10.20, STIP1P3, AC004062.2, RP11-670N15.2, MTCO1P8
